Organism: Homo sapiens
Source: Harmonizome dataset GWASdb SNP-Disease Associations
Set type: disease
Association: gene-disease associations by manual GWAS curation
Measurement: genetic association by data aggregation from genome-wide association and other genetic association studies

Genes (16):
FBN1, LDLR, SLC30A8, LRP1, DAB2IP, CDKN2B-AS1, TDRD10, MPPED2, GPC6, KCNIP3, RORA, IL6R, PGR, MYT1L, ZNF665, BMP4

Set: aortic aneurysm
An aortic disease that is characterized by an enlargement (dilation) of the aorta to greater than 1.5 times normal size. (Human Disease Ontology, DOID_3627)
Link: http://jjwanglab.org/gwasdb/gwasdb2/gwasdb2/go_trait/DOID:3627
